GO term: oocyte growth in germarium-derived egg chamber
Species: Drosophila melanogaster
Database: Gene Ontology annotations
Description: The increase in volume of an oocyte during the growth phase of the egg chamber, once the egg chamber has left the germarium. An example of this process is found in Drosophila melanogaster.
Identifier: GO:0030715
Parent terms: is a oocyte growth; part of growth of a germarium-derived egg chamber
Aspect: biological process
Evidence codes: IGI genetic interaction

Genes annotated directly (2):
- Nup154 (Nucleoporin 154kD): involved in, IGI with cup PMID:17277377
- cup (cup): involved in, IGI with Nup154 PMID:17277377
